negative regulation of ryanodine-sensitive calcium-release channel activity
Bos taurus, Gene Ontology annotations

Any process that decreases the activity of a ryanodine-sensitive calcium-release channel. The ryanodine-sensitive calcium-release channel catalyzes the transmembrane transfer of a calcium ion by a channel that opens when a ryanodine class ligand has been bound by the channel complex or one of its constituent parts.

Identifier: GO:0060315
Parent terms: is a negative regulation of release of sequestered calcium ion into cytosol; is a regulation of ryanodine-sensitive calcium-release channel activity; is a negative regulation of calcium ion transmembrane transporter activity
Aspect: biological process
Evidence codes: ISA sequence alignment

Genes annotated directly (2):
- FKBP1B (FKBP prolyl isomerase 1B): involved in, ISA PMID:12508222
- FKBP1A (FKBP prolyl isomerase 1A): involved in, ISA PMID:11341768
